TRPC7 (Homo sapiens): relations recorded in curated interaction databases

TRPC7 interacts with FKBP1A (BioGRID) [PMID 15199065]; ITPR3 (BioGRID) [PMID 11290752]; MX1 (BIND/IntAct/HPRD) [PMID 15757897]; TRPC3 (BioGRID) [PMID 12032305, 33961781]; TRPC6 (BioGRID) [PMID 12032305].
TRPC7 is in a complex with TRPC1 (CORUM) [PMID 15972814]; TRPC3 (CORUM) [PMID 15972814].